positive regulation of ERBB3 signaling pathway (GO:1905580)
Homo sapiens, miEAA, GO Annotations indirect mature

microRNAs (31):
hsa-miR-101-3p hsa-miR-1272 hsa-miR-132-3p hsa-miR-148b-3p hsa-miR-15a-5p hsa-miR-15b-5p hsa-miR-16-5p hsa-miR-183-5p hsa-miR-195-5p hsa-miR-21-5p hsa-miR-30c-5p hsa-miR-3148 hsa-miR-320a-3p hsa-miR-338-5p hsa-miR-33a-5p hsa-miR-34a-5p hsa-miR-376c-3p hsa-miR-424-5p hsa-miR-4330 hsa-miR-4426 hsa-miR-4496 hsa-miR-4524a-5p hsa-miR-4524b-5p hsa-miR-4643 hsa-miR-4647
hsa-miR-4662b hsa-miR-497-5p hsa-miR-503-5p hsa-miR-605-5p hsa-miR-646 hsa-miR-6838-5p
